Phenotype: hermaphrodite tail spike variant
Species: Caenorhabditis elegans
Database: WormBase phenotype annotations
Description: Any variation in the structure or appearance of the thin cuticle specialization found at the extreme posterior end of the hermaphrodite tail compared to control.
Identifier: WBPhenotype:0000350
Parent terms: is a tail spike variant

Genes whose perturbation gives this phenotype (5):
- T23G4.128: (allele) WBPaper00005188
- tlp-1 (Zinc finger protein tlp-1): (allele) WBPaper00005188
- eff-1 (Protein kinase domain-containing protein): (allele) WBPaper00005122
- egl-27 (Egg-laying defective protein 27;GATA-type domain-containing protein): (allele) WB:WBVar00089296
- oac-48 (Acyl_transf_3 domain-containing protein): (allele) WBPaper00005188
